PMC3369932-pgen.1002751.s026.pdf-38-ATF3 ATF3
Homo sapiens, Enrichr library Rummagene transcription factors

Study: PMC3369932
Set type: gene sets mined from supplementary tables of open-access papers
Resource: https://rummagene.com/

Genes (28):
- NFIA (nuclear factor I A)
- GNAS (GNAS complex locus)
- SMAD5 (SMAD family member 5)
- DCBLD1 (discoidin, CUB and LCCL domain containing 1)
- NCKAP1 (NCK associated protein 1)
- TMED2 (transmembrane p24 trafficking protein 2)
- MAP4K4 (mitogen-activated protein kinase kinase kinase kinase 4)
- BAG2 (BAG cochaperone 2)
- CREB5 (cAMP responsive element binding protein 5)
- RAPGEF3 (Rap guanine nucleotide exchange factor 3)
- KDM6B (lysine demethylase 6B)
- DBT (dihydrolipoamide branched chain transacylase E2)
- SLC6A6 (solute carrier family 6 member 6)
- RSF1 (remodeling and spacing factor 1)
- OSBPL7 (oxysterol binding protein like 7)
- EPHA7 (EPH receptor A7)
- DPF3 (double PHD fingers 3)
- CMIP (c-Maf inducing protein)
- TEAD4 (TEA domain transcription factor 4)
- EPHA4 (EPH receptor A4)
- EWSR1 (EWS RNA binding protein 1)
- ZNF420 (zinc finger protein 420)
- KLHL3 (kelch like family member 3)
- SOCS1 (suppressor of cytokine signaling 1)
- PHKG2 (phosphorylase kinase catalytic subunit gamma 2)
- GOLIM4 (golgi integral membrane protein 4)
- SPACA6 (sperm acrosome associated 6)
- UGGT1 (UDP-glucose glycoprotein glucosyltransferase 1)
